(2E,6E)-farnesyl diphosphate synthase activity
Xenopus laevis, Gene Ontology annotations

Catalysis of the reaction: (2E)-geranyl diphosphate + isopentenyl diphosphate = (2E,6E)-farnesyl diphosphate + diphosphate.

Identifier: GO:0004337
Synonyms: farnesyl diphosphate synthase activity; farnesyl pyrophosphate synthetase activity; farnesyl-diphosphate synthase activity; geranyltranstransferase activity
Parent terms: is a prenyl diphosphate synthase activity
Aspect: molecular function
Evidence codes: IEA electronic annotation

Genes annotated directly: enables, IEA (4):
ggps1.S, fdps.L, ggps1.L, fdps.S
